Organism: Arabidopsis thaliana
Source: Gene Ontology annotations
Aspect: molecular function
Evidence codes: EXP inferred from experiment; IEA electronic annotation

Genes annotated directly (1):
- TPS21: enables, EXP PMID:15918888; IEA

GO term: alpha-copaene synthase activity
Catalysis of the reaction: 2-trans,6-trans-farnesyl diphosphate = alpha-copaene + diphosphoric acid.
Identifier: GO:0102877
Parent terms: is a carbon-oxygen lyase activity, acting on phosphates
